Organism: Homo sapiens
Source: Harmonizome dataset GO Biological Process Annotations 2025
Set type: biological process
Association: gene-biological process associations from curated gene annotations
Measurement: association by literature curation

Genes (50):
ANGPT1 B3GALT6 B3GAT1 B3GAT2 B3GAT3 B3GNT2 B3GNT3 B3GNT4 B3GNT7 B4GALT4 B4GALT7 B4GAT1 BMPR1B BMPR2 CANT1 CHST1 CHST10 CHST11 CHST12 CHST13 CHST2 CHST5 CHST6 CHST8 CHST9
CSGALNACT1 CSGALNACT2 EXT1 EXT2 EXTL1 EXTL3 FAM20B FOXL1 GAL3ST3 GAL3ST4 GLCE HS3ST3B1 IGF1 NDST3 PXYLP1 SLC10A7 SLC35D2 ST3GAL1 ST3GAL2 ST3GAL3 ST3GAL4 ST3GAL6 UGDH XYLT1 XYLT2

Set: proteoglycan biosynthetic process
The chemical reactions and pathways resulting in the formation of proteoglycans, any glycoprotein in which the carbohydrate units are glycosaminoglycans. (Gene Ontology, GO_0030166)
Link: http://amigo.geneontology.org/amigo/term/GO:0030166
